Organism: Homo sapiens
Source: Harmonizome dataset HMDB Metabolites of Enzymes
Set type: metabolite
Association: protein-metabolite associations by manual literature curation
Measurement: association by literature curation

Genes (34):
PNLIPRP1, SLC27A1, APOA4, CEL, PLB1, DGAT1, APOA5, APOC3, APOE, MTTP, LPL, APOA1, CES1, PNLIPRP2, PNLIP, MOGAT3, CPT2, APOB, LIPF, DGAT2, PNPLA4, CPT1A, MOGAT1, P4HB, CETP,
CD36, MGLL, MOGAT2, LIPA, LIPE, PNPLA3, CPT1B, LIPG, LIPC

Gene list: TG(22:1(13Z)/22:6(4Z,7Z,10Z,13Z,16Z,19Z)/22:5(7Z,10Z,13Z,16Z,19Z))
Link: http://www.hmdb.ca/metabolites/HMDB51898
